homologous chromosome pairing at meiosis
Caenorhabditis elegans, Gene Ontology annotations

The meiotic cell cycle process where side by side pairing and physical juxtaposition of homologous chromosomes is created during meiotic prophase. Homologous chromosome pairing begins when the chromosome arms begin to pair from the clustered telomeres and ends when synaptonemal complex or linear element assembly is complete.

Identifier: GO:0007129
Parent terms: is a chromosome organization involved in meiotic cell cycle; part of homologous chromosome segregation
Child terms with annotated genes: synaptonemal complex assembly (5); chiasma assembly (11)
Aspect: biological process
Evidence codes: IBA biological aspect of ancestor; IMP mutant phenotype; NAS non-traceable author statement

Genes annotated directly (9):
- spd-3 (Spindle defective protein 3): involved in, IMP PMID:23671424
- syp-5 (ING domain-containing protein;PH domain-containing protein): involved in, NAS PMID:32211899
- syp-4 (Synaptonemal complex protein 4): involved in, NAS PMID:32211899
- syp-2 (Biogenesis of lysosome-related organelles complex 1 subunit 1): involved in, NAS PMID:32211899
- htp-3 (HORMA domain-containing protein): involved in, IMP PMID:18267094; NAS PMID:32211899
- syp-3 (Synaptonemal complex protein 3): involved in, NAS PMID:32211899
- him-3 (HORMA domain-containing protein): involved in, NAS PMID:32211899
- htp-1 (HORMA domain-containing protein): involved in, NAS PMID:32211899
- htp-2 (HORMA domain-containing protein): involved in, NAS PMID:32211899

Genes annotated directly: involved in, IBA (6):
- R06C7.2 (BEN domain-containing protein)
- zhp-1 (Zip homologous protein 1)
- zhp-4 (Zip homologous protein 4)
- zhp-3 (Zip homologous protein 3)
- zhp-2 (Zip homologous protein 2)
- fcd-2 (FANCD2)

Complexes and other annotated entities (1):
- Synaptonemal complex: involved in, NAS PMID:32211899

Further genes annotated to more specific terms (10):
top-3A, pph-4.1, rec-8, him-14, him-6, rmif-2, msh-5, rmh-1, scc-1, lis-1
